Phenotype: invasive growth: decreased (Congo Red)
Species: Saccharomyces cerevisiae S288C
Database: Saccharomyces Genome Database phenotype annotations
Parent terms: is a invasive growth: decreased

Genes whose perturbation gives this phenotype (1):
- HSP12 (lipid-binding protein HSP12): null, classical genetics PMID:18026214
